Organism: Mus musculus
Source: Alliance of Genome Resources disease annotations
Evidence codes: IEA electronic annotation

Associated genes (1):
- Washc4 (WASH complex subunit 4): implicated via orthology, IEA based on WASHC4 (Hsa)

Disease: autosomal recessive intellectual developmental disorder 43
An autosomal recessive intellectual developmental disorder that is characterized by impaired intellectual development, poor language skills, short stature, and dysmorphic features and that has material basis in homozygous mutation in the KIAA1033 gene (WASHC4) on chromosome 12q23. Some patients may have significant motor delays.
Identifier: DOID:0081207
Synonyms: INTELLECTUAL DISABILITY, AUTOSOMAL RECESSIVE 43; Mental Retardation, Autosomal Recessive 43; MRT43; WASHC4-RELATED CONDITION
Parent terms: is a autosomal recessive intellectual developmental disorder
